Organism: Homo sapiens
Source: Harmonizome dataset CCLE Cell Line Gene CNV Profiles (part 1 of 2)
Set type: cell line
Association: gene-cell line associations by copy number variation of gene across cell lines
Measurement: copy number variation by microarray

High copy number (2687):
KMO, DTX2P1-UPK3BP1-PMS2P11, GREM2, PMS2P9, CSMD1, NETO1, MIDEAS, RPS7P5, SNW1, MAP1LC3C, OR2L1P, OR2L3, OR2AK2, OR2L5, OR2L2, OR2T4, OR2M1P, OR2T33, OR2M7, OR14C36, OR2T12, OR2M2, OR2M4, OR2M3, OR2M5,
OR2T6, OR2T5, OR2G6, KANSL1-AS1, MIR3123, KANSL1, OR2T3, DEFB125, MAP3K21, SPAG16, GPATCH2, ZBTB18, ADSS2, DESI2, SPMIP3, FH, CHRM3, MIR4427, KCNK1, CHML, EXO1, OPN3, STUM, PARP1, ACBD3,
SRP9, MIXL1, H3-3A, LEFTY1, PYCR2, SDE2, LEFTY2, TMEM63A, ZP4, LOC100130331, OR14I1, ERO1B, MIR1537, NID1, GNG4, GPR137B, LGALS8-AS1, LYST, PLD5, LINC01347, DRC8, ZNF496, ZNF669, LINC02897, VN1R5,
OR2C3, GCSAML-AS1, OR2W5, NLRP3, OR2G3, ZNF670, OR2B11, GCSAML, OR2G2, MIR3916, OR13G1, OR14A16, OR11L1, OR2W3, OR1C1, TRIM58, OR6F1, OR2T27, OR2L8, OR2T8, OR2T1, RFLNB, LIAT1, LINC01341, HNRNPU,
COX20, SCCPDH, RAB3GAP2, AURKAP1, RNU5F-1, ZNF695, ZNF670-ZNF695, EPRS1, SLC30A10, BPNT1, MIR215, MIR194-1, IARS2, MIR664A, SNORA36B, RRP15, TGFB2, TGFB2-AS1, LYPLAL1-AS1, LYPLAL1, CNIH3, MIR4742, LINC00210, TP53BP2, NVL,
DEGS1, MIR320B2, WDR26, CNIH4, FBXO28, KCNH1, LPGAT1, INTS7, SYT14, SERTAD4, SERTAD4-AS1, NEK2, SLC30A1, RCOR3, TRAF5, LINC00467, RD3, ZNF124, SUSD4, TLR5, CCDC185, SHCBP1L, KCTD3, EGLN1, DISC2,
EXOC8, SPRTN, SIPA1L2, NTPCR, MAP10, PGBD5, LBR, URB2, ABCB10, TAF5L, TTC13, GNPAT, LOC149373, MIR1182, FAM89A, ARV1, AGT, COG2, FSAF1, CAPN9, JMJD4, ZNF847P, LOC100130093, WNT9A, SNAP47,
MIR5008, GJC2, PRSS38, IBA57, GUK1, ZNF678, C1orf35, MIR3620, MRPL55, WNT3A, ARF1, RNF187, ACTA1, NUP133, SPHAR, RAB4A, H2BC26, H2AC25, MIR4666A, LOC255654, TFB2M, PSEN2, COQ8A, LAMC2, CNST,
CDC42BPA, LOC339529, ITPKB, LAMC1, LINC01139, HEATR1, FAM163A, TEX35, MIR4424, TOR1AIP2, C1orf220, TOR1AIP1, CEP350, NPHS2, OR2T2, RGSL1, TDRD5, STX6, LINC00272, LINC01699, GLUL, MR1, TEDDM1, IER5, ZNF648,
KIAA1614, WDR64, SMG7, SMG7-AS1, NCF2, APOBEC4, LIN9, ARPC5, SLC35F3, B3GALNT2, GGPS1, TBCE, MIR4753, RNASEL, ACTN2, LOC284648, RGS16, RGS8, OR2L13, KIF26B, MIR4671, LINC02817, COA6, LINC01354, TARBP1,
AHCTF1, MTARC2, MTARC1, MARK1, C1orf115, HLX, CAPN8, ZNF692, ZNF672, MIR3124, HSD11B1, G0S2, UTP25, MIR4260, PGBD2, SH3BP5L, ANGEL2, VASH2, MIR3122, DTL, FLVCR1-DT, FLVCR1, SMYD2, TATDN3, NSL1,
LINC00538, PROX1, ATF3, RPS6KC1, GARIN4, PACC1, SNORA16B, NENF, BATF3, CACNA1E, DHX9, NPL, CENPF, MIR4677, TRIM11, H3-4, TRIM17, TSNAX, SNRPD2P2, C1orf198, TRIM67, TOR3A, FAM20B, ANGPTL1, CAMK1G,
LAMB3, SDCCAG8, RALGPS2, DUSP5P1, RHOU, CCSAP, CATSPERE, TSEN15, LYPD8, LGALS8, COLGALT2, NMNAT2, FCGR3B, ENAH, MIR3121, HHAT, FLJ23867, LHX4-AS1, EDARADD, MTR, QSOX1, XPR1, DISP1, LHX4, ARID4B,
HHIPL2, TAF1A, BROX, FAM177B, MIA3, AIDA, DUSP10, RGS7, TRAF3IP3, IRF6, C1orf74, LINC01132, IRF2BP2, LINC00184, CAPN2, CR2, PLXNA2, CR1, CR1L, PPP2R5A, PTPN14, PCNX2, GALNT2, LINC00582, RASAL2-AS1,
LOC730102, PTGS2, PLA2G4A, MPC2, RPS10P7, RCSD1, MPZL1, GPR161, TIPRL, SFT2D2, PTPRC, KIAA0040, ZNF281, ABL2, RGL1, BRINP2, DDX59, KIF14, FCGR2B, ACBD6, USH2A, MIR205HG, MIR205, STYXL2, MAEL,
ILDR2, GPA33, AKT3, CD34, MIR29C, MIR29B2, LOC148696, CD46, IL24, MAPKAPK2, CD55, DYRK3, IL20, IL19, IL10, RASSF5, GPR52, SPATA45, TBX19, ANKRD36BP1, MIR557, LOC100505918, XCL2, XCL1, NAV1,
MIR5191, MIR1231, ATP1B1, RGS2, MIR548AV, RGS13, MIR1278, RGS1, GLRX2, EDEM3, DNAH14, FGG, FGA, FGB, LRAT, RBM46, C1orf21, DCHS2, SEC16B, DCAF6, POGK, TADA1, FMO9P, MRPS14, SLC19A2,
ATP6V1G3, CCDC181, BLZF1, CACYBP, TNN, MIR181B1, MIR181A1, ODR4, OCLM, MAP9, NPY2R, PDC, LINC00862, CCNQP1, PAPPA2, CSRP1, MIR488, ADCY10, TPR, PRG4, TNNT2, PHLDA3, LAD1, TDO2, ASIC5,
GUCY1B1, TNNI1, ANXA2P1, MND1, GPR37L1, OBSCN, C1orf116, PIGR, FCAMR, FCMR, C4BPA, C4BPB, PFKFB2, YOD1, CRB1, CREG1, CD247, ELF3, POU2F1, LMOD1, IPO9, SHISA4, TIMM17A, SCARNA3, FHDC1,
TRIM2, RC3H1, SFRP2, RNF175, TLR2, ZBTB41, LEMD1-AS1, SLC60A1, MIR135B, CDK18, LEMD1, LOC284578, KIR3DL1, TMEM131L, SCYL3, METTL18, RO60, UCHL5, PLRG1, EIF2D, FIRRM, MIR4735, IGFN1, TMEM9, BRINP3,
SRGAP2, NTMT2, MIR3119-1, MIR3119-2, UBE2T, ARL8A, RASAL2, PTPN7, KLHDC8A, F5, LINC01142, SELP, PRSS48, FMO6P, MIR1295A, MIR1295B, FMO3, SELL, GORAB, FHIP1A, IVNS1ABP, GS1-279B7.1, NR5A2, GATB, ASTN1,
HMCN1, KCNK2, RNPEP, PTPRVP, ARFIP1, LHX9, C1orf53, TIGD4, TMEM154, MIR3140, RGS21, ELK4, SLC45A3, NUCKS1, SLC41A1, RAB29, PM20D1, SLC26A9, LOC284581, DENND1B, LINC00626, DPT, COP1, FMO1, FMO2,
ADORA1, KDM5B, CYB5R1, ADIPOR1, PCAT6, MYOG, PPFIA4, BTG2, BTG2-DT, CHIT1, CHI3L1, SERPINC1, TMEM183A, RUMY1, AVPR1B, IKBKE, F13B, ASPM, SNORD47, SNORD44, SNORD81, SNORD80, ZBTB37, GAS5, SNORD77,
SNORD74, SNORD75, SNORD78, SNORD79, SNORD76, GAS5-AS1, POU4F2, TNFSF4, TNFSF18, MIR214, DNM3OS, MIR3120, MIR199A2, LOC100506023, SUCO, ZBED6, FMOD, OPTC, PRELP, SNORA77, LAX1, LINC00260, ATP2B4, METTL13, RNF2,
HSD17B7, CCDC190, NIBAN1, LRRN2, KANK3, FKBP1AP1, ZNF587B, ZNF587, ZNF814, ZNF552, NUAK2, ASCL5, CACNA1S, MIR3658, KIF21B, RGS18, TBC1D26, TMCO1, SELE, CDRT15P2, MIR4999, ANGPTL4, RAB11B-AS1, RAB11B, SNRPE,
ZC3H11A, PRRX1, MGST3, RABIF, LOC148709, MGAT4EP, SNORD73A, SH3D19, MROH9, LOC440700, RFPL4A, GUCY1A1, ALDH9A1, TOP1P1, MIR3688-1, MIR3688-2, RAPGEF2, LOC100505795, FMO4, PKP1, PPP1R12B, LSM6, LINC01095, SLC10A7, ZNF827,
LINC00628, ETNK2, REN, KISS1, GOLT1A, MIR4453HG, MIR4453, SOX13, NEK7, MMAA, C4orf51, FNIP2, CTSE, MDM4, PIK3C2B, PPP1R15B, PRDX6, FAM78B, MIR921, LINC00303, CENPL, SLC9C2, PIGC, NFASC, CNTN2,
TMEM81, C1orf105, FASLG, DSTYK, RBBP5, TMCC2, VAMP4, MYOC, TTC29, ESRRG, MIR548T, B3GALT2, MAB21L2, KCNT2, GASK1B, CTSO, DDR2, RGS4, INAVA, GPR25, CAMSAP2, KIFAP3, RPS3A, LRRC52, CDH19,
LMX1A, SMYD3, RXRG, LOC340017, KLHL20, FCGR1CP, LGR6, TMEM144, ABCE1, ANAPC10, C4orf46, ETFDH, KLHL12, PPID, SWT1, DARS2, TNR, EDNRA, LOC730159, NUF2, RNU6-34P, RNU6-33P, FBXW7, TMEM184C, OTUD4,
SMAD1, LOC400794, PRRC2C, CDH7, OR2T35, MIR181A1HG, ANKRD45, PIWIL1, MYBPH, TRMT1L, RHEX, NBR2, SPATA17, EPHX1, MIR4799, BECN1, RND2, RUNDC1, VAT1, RPL27, IFI35, PTGES3L, LINC00671, AOC2, AOC3,
AOC4P, G6PC1, AARSD1, PTGES3L-AARSD1, PSME3, GRIA2, FZD10, FZD10-AS1, LOC100190940, SLC25A35, RANGRF, UCK2, NME7, MIR556, SPATA46, PYHIN1, OR6K6, OR6N1, OR6N2, OR6K2, MNDA, OR6K3, OR10Z1, LINC00324, SPTA1,
LOC440704, NAF1, AURKB, DUSP12, PFAS, RBM34, CTC1, MIR4654, DCLK2, SLC15A4, UBTF, RXFP1, GLT1D1, KIR2DL4, SLC4A1, CNTROB, TRAPPC1, SPDYE4, CCDC42, ALOX12B, MIR4314, MIR3612, ALOX15B, GUCY2D, HES7,
VAMP2, PER1, GLRB, TMUB2, ATXN7L3, HROB, ASB16-AS1, ASB16, MORN3, ORAI1, PRMT9, ALOXE3, UAP1, OR10J3, C1orf226, UHMK1, AIM2, FCER1A, SH2D1B, CADM3-AS1, IFI16, ACKR1, CADM3, TMEM107, BORCS6,
MIR4521, OR6Y1, OR10X1, OR6P1, ARHGEF15, CFHR5, LINC01257, RAN, DRAM1, FCRLB, STX2, RNF222, RPL26, LOC100128288, KRABD2, SETD1B, LINC01089, USP38, HPD, RHOF, RIMBP2, OLFML2B, SLC25A39, NOS1AP, KCNAB3,
SCARNA21, CHD3, LOC284023, OR10J1, CRP, APCS, FCRL6, DUSP23, CFAP45, VSIG8, SNHG28, SLAMF8, TMEM88, KDM6B, NAA38, CYB5D1, MFSD6L, ARHGAP10, FCRLA, LOC440117, ITGA2B, GRN, FAM171A2, G6PC3, TMEM120B,
TMEM101, NAGS, LSM12, HHIP-AS1, HHIP, OR10K2, OR10T2, OR10R2, OR10K1, SNORD10, SNORA67, SNORA48, EIF4A1, SENP3-EIF4A1, COL26A1, CD300LG, MYH10, DNM3, CD1B, SENP3, MPDU1, CD68, SOX15, TNFSF13, FAM215A,
CD1E, C12orf42, LRCOL1, P2RX2, STAB2, RNF34, WASHC3, NUP37, ATP1B2, ETV3, CYCSP52, ETV3L, LINC02393, IGF1, MIR765, LRRC71, PMCH, ARHGEF11, PARPBP, CFHR2, SLC66A2, TXNL4A, HSBP1L1, GUSBP5, GPATCH8,
SH2D2A, INSRR, PHETA1, LINC00943, NTRK1, PIK3R6, PEAR1, SLC41A2, PSMD9, BCL7A, NDEL1, CFAP251, PLEKHA6, RUNDC3A, LINC00944, KCNG2, PGAM5, PXMP2, OR10J5, SMARCA5, WRAP53, TAGLN2, LINC01133, RPL29P2, IGSF9,
KCNJ10, PIGM, IGSF8, ATP1A2, KCNJ9, SLAMF9, POLE, OR1G1, SLAMF6, DCAF8, PEA15, PPY, CASQ1, HDAC5, PYY, UTP20, SPIC, ARL1, MYBPC1, SYCP3, CHPT1, MIR4497, LINC00485, ADGRD1, ASCL1,
TRPV4, GLTP, TCHP, GIT2, DERL2, C1QBP, LOC339166, C12orf76, ANKRD13A, MIR2117, CD1C, SAT2, CD1A, CD5L, TCP11L2, CKAP4, NUAK1, TNFSF12, TNFSF12-TNFSF13, FXR2, LOC646268, NLGN2, SPEM2, SPEM1, SLC35G6,
POLR2A, ALDH1L2, CHRNB1, SHBG, ZBTB4, ANAPC5, CAMKK2, TMEM102, FGF11, NDUFA12, POLR3B, KDM2B, FCRL1, CLLU1-AS1, CLLU1, RBFA, BTG1, FREM3, MIR135A2, LOC100128554, BRAP, GNPTAB, SLC5A8, MIR4303, MIR1251,
OR1A2, RPRML, MIR5089, WNT3, WNT9B, PIK3R5, LINC00939, GOSR2, SH2B3, DHRS7C, WSCD1, OR1D5, CFAP52, CTDP1, CRABP2, MRPL24, METTL25B, ISG20L2, HDGF, PRCC, CCDC63, PPP1CC, SLC17A8, ANO4, GAS2L3,
ANKLE2, PLSCR3, HVCN1, NR1H4, GJC1, HIGD1B, TMEM256-PLSCR3, MPV17L2, RAB3A, IFI30, PIK3R2, TMEM256, PDE4C, NTN1, TNK1, FZD2, HEXIM1, HEXIM2, MAST3, TTC24, NAXE, GPATCH4, SCO1, TMEM220, MAGOH2P,
ADPRM, HAPLN2, CFAP126, EFNB3, PEX19, NHLH1, ACACB, MIR1253, PBX1, SLC2A4, GPS2, EIF5A, NEURL4, ACAP1, FOXN4, PAH, NDUFS1, YBX2, IQGAP3, INO80D, MLXIP, FAM222A, FAM222A-AS1, MIS12, LOC728392,
RPAIN, IFT81, CCDC200, TMEM106A, NUP88, ARL4D, FCRL2, P2RX4, MYH3, MIR3922, KRT19P2, MIR492, MYH4, ACTR6, MYH1, GOLGA2P5, MIR1827, TMEM263, MTERF2, PIRT, TMEM238L, MPP2, WASHC4, CD1D, MYH2,
PLEKHG7, LOC729966, TMEM233, IQCN, MIR3188, JUND, KIRREL1, FCRL5, PRDM4, ASCL4, PWP1, ALOX15P1, C17orf100, MIR4520-1, MIR4520-2, MRPL45P2, SLC13A5, LINC00507, IL12RB1, INPP4B, CCDC92, SLAMF7, OR1D2, LINC01619, DBF4B,
FCRL4, RCVRN, GLP2R, FBXO39, XAF1, OR1A1, ATXN2, MIR5583-2, MIR5583-1, OR1E2, OR3A1, OR3A2, PDGFC, MYL2, VHRT, TSACC, PMF1, BGLAP, PMF1-BGLAP, PAQR6, CUX2, CCT3, OR3A3, ASPA, SPATA22,
OR1E1, USP43, OR3A4P, VHLL, SMG5, GLMP, TMEM79, TXNDC17, MED31, CHFR, GOLGA3, GFAP, DNAAF19, DEPDC4, C1QL1, SCYL2, KIF18B, ANAPC7, TCTN1, ZNF594, EFTUD2, ADAM11, SALL3, SLC52A1, USP6,
MYL4, NT5DC3, SCIMP, LOC100130950, SDHC, ZNF232, NLRP1, MPZ, CBLN2, MYH13, ZFP3, CD84, SLAMF1, P2RX7, ARHGAP27, NEDD1, DIABLO, B3GNT4, MEF2D, LY9, IL31, VPS33A, LRRC43, ACBD4, DCAKD,
NIT1, KLHDC9, B4GALT3, PFDN2, UFC1, DEDD, USP21, PPOX, ADAMTS4, HASPIN, GRAP, NES, BCAN, DNAH2, FICD, ISCU, SART3, CMKLR1, WSCD2, MYH8, FMNL1, SUMO1P3, SFSWAP, NCSTN, COPA,
ACADVL, MIR324, ELP5, PHF23, DVL2, CTDNEP1, GABARAP, CLDN7, VANGL2, MPP3, GCSHP3, MMAB, MEOX1, RGS5, MVK, ETV4, ITGAE, LINC00908, NBR1, LOC100131655, TDG, HSP90B1, UQCC6, MIR3652, TMEM59L,
DHX8, RAP1GAP2, AGMO, KLHL26, REX1BD, CRLF1, CRY1, LOC100505978, CORO1C, USP30-AS1, SVOP, DAO, ALKBH2, USP30, UNG, SSH1, KIAA0753, LOC728739, FCRL3, HSPB8, LSM4, PRKAB1, NR2C1, HCAR3, HCAR1,
DENR, LINC00934, CLUH, PAFAH1B1, HCAR2, FGD6, LINC02210, SLC25A44, SEMA4A, SOST, DUSP3, NFATC1, FBRSL1, ATP6V0A2, CCDC43, GYPE, DNAH10, ATP9B, SLC9A7P1, LOC643770, ALDH2, ARF2P, PARD6G-AS1, CDK2AP1, SBNO1,
MIR9-1HG, MIR9-1, LOC644172, NOS1, RHBG, ALOX12P2, OR1D4, TEKT1, CFAP97D1, SPPL2C, TRPV3, VSIG10, ARPC3, AXDND1, RAD9B, PPTC7, ENO3, INCA1, CAMTA2, SPAG7, ATP2A2, GPN3, VPS29, FAM216A, MAPKAPK5-AS1,
ADAM1A, ERP29, TMEM116, KIF1C, DCN, PARD6G, ZNF516, FCER1G, TOMM40L, MIR5187, APOA2, NDUFS2, NR1I3, MRPL42, RPL6, UBE2N, PEBP1, GPR39, TTC41P, HNF1A-AS1, HNF1A, RSRC2, OASL, C12orf43, KNTC1,
LOC339298, PIMREG, ARHGAP30, USF1, NECTIN4, TSTD1, MEIOC, ITLN2, F11R, AIPL1, ITLN1, SOAT1, TP53, PITPNM3, SCARNA4, CD244, SNORA80E, SELPLG, TMEM119, AACS, KHDC4, MAP3K14, SPATA32, MAP3K14-AS1, MMP17,
DLG4, NMT1, KCNN1, ARRDC2, ASGR1, CD48, KSR2, KCNH3, MCRS1, FAM186B, PRPF40B, KCTD10, UBE3B, MIR4472-2, MIR3189, DHX33, METTL16, RABEP1, SGSM2, LRRC37A4P, ADNP2, CYB5D2, UBA52, FKBP8, PUS1,
MNT, DDX51, NOC4L, RIC8B, VEZT, MIR331, MIR3685, C12orf75, SUDS3, EFCAB13, POU5F1P4, DDX55, CD226, TMX3, TPGS2, GALR1, COMP, RFC5, WSB2, VPS37B, HIP1R, ABCB9, MIR4304, ARL6IP4, MIR1178,
OGFOD2, CRTC1, GYPB, CCDC62, SNORD91B, SNORD91A, TSR1, SRR, RFX4, LOC100287944, LRRC25, SSBP4, ISYNA1, MAPT-IT1, MAPT-AS1, RAB25, LAMTOR2, MEX3A, HCFC2, NFYB, P2RX5, P2RX5-TAX1BP3, EMC6, TAX1BP3, MIR5700,
CEP83-DT, SYT4, STX8, LOC100335030, LOC100507091, MTRFR, MPHOSPH9, OAS3, OAS2, SLC16A11, CLEC10A, SHPK, ZNF10, PSMB6, PLD2, GLTPD2, RIT1, SYT11, EEA1, ARRB2, CDC27, MED11, RMST, ANKFY1, RTTN,
ZNF605, C17orf107, CHRNE, NOPCHAP1, GP1BA, PFN1, RNF167, SLC25A11, ACADS, SOCS2-AS1, SOCS2, ATP2A3, LUM, KERA, TSHZ1, PTGR3, OAS1, PCP4L1, RPH3A, SLC25A3, SNORA53, NOL4, ITGB3, KC6, TRPV1,
MIR620, EHD3, MMD, XDH, GDF15, LOC100505776, CIT, TOM1L1, COX11, UBE2G1, TUBA1C, TUBA1A, TUBA1B, ZNF236, LMBR1L, DHH, RXFP4, BICDL1, CAPN13, MAP1LC3B2, DOC2B, SSR2, LINC00173, GAS7, PELP1,
PCTP, RILPL2, FBXO15, C18orf63, TRMT61B, TIMM21, KMT5A, DSEL, SNRPF, GLT8D2, CLIP1-AS1, P2RX1, LOC400655, UBQLN4, SOCS6, ZZEF1, KXD1, LOC100130238, SNORA49, ULK1, EP400P1, EP400, GALNT9, NAA25, TMEM132B,
APPL2, ZNF664, MIR555, SHISA6, SNRNP35, RILPL1, MIR3908, TMED2, TBKBP1, SNORA14B, USP44, SRRM4, LMNA, TBX5, TBX5-AS1, LOC100505817, BCDIN3D-AS1, BCDIN3D, FBXO21, MIR4498, RAB35, NCKAP5L, TESC, PIK3C3, TMCC3,
TMBIM6, ZNF18, DNAJC22, TROAP, C1QL4, SMIM21, CFAP53, CXXC1, MBD1, HLF, MTVR2, DGKE, MIR4320, MIR3614, TMPO, TMPO-AS1, ABTB3, TRIM25, SKA1, VMO1, ZMYND15, PITPNM2, ACAD10, CTNS, MYO5B,
CXCL16, PLBD2, MIR5011, ASGR2, BACC1, BCL6B, MIR497, RNASEK, MIR195, SLC16A13, ALOX12, LOC100506713, RNASEK-C17orf49, MIR497HG, MINK1, TRAFD1, DNAH9, ZNF268, LHX5, SDSL, SDS, SPATS2, SMTNL2, STH, TBX21,
CCER1, LINC00615, MIR4700, UNC119B, MAPKAPK5, MLEC, CABP1, SPRING1, RNFT2, MBP, HRK, ZNF26, ELK3, CDK17, ZCCHC8, SPPL3, CACNB3, PLXNC1, STXBP4, EID3, CEP83, CNDP1, ZNF407-AS1, RHEBL1, PRPH,
CNDP2, KMT2D, TMEM100, FSTL5, POP5, GAREM1, GON4L, DHX37, HECTD4, ELL, ARHGEF2, APLF, ZNF407, DOK6, TOMM20, RFLNA, MED13L, NCBP3, MYADML, NTS, MSTO1, E2F7, PGPEP1, MYO1H, CYB5A,
KCTD11, TMEM95, CLIP1, CRADD, AMDHD1, CFHR4, TM4SF5, RUSC1-AS1, RUSC1, ZNF140, DISC1, RBM19, CLK2, NPEPPS, ENTREP3, KPNB1, SCAMP3, PKLR, FDPS, HCN3, TBX3, LOC283332, CAPN14, NME2, NME1-NME2,
NME1, FAIM2, GALNT14, RIT2, LOC653486, CAMKK1, DIPK1C, SNORD58A, SNORD58C, SNORD58B, RPL17, MIR1539, C18orf32, RPL17-C18orf32, ACAA2, COIL, SCARNA17, LINC01630, ATF6, LARP4, C17orf67, MAPK4, CFAP73, SLC8B1, DDX54,
RITA1, DRC10, TPCN1, MRO, LIPG, DTX1, ME2, ELAC1, EPYC, MYBBP1A, SCN8A, GGT6, FIGNL2, C18ORF21, ACVRL1, MEP1B, FOSL2, LOC100505716, CERS5, COX14, GPD1, CRHR1, MIR3975, RPLP0, WBP11P1,
GCN1, NTN4, WNT1, WNT10B, DDN, CCDC59, KIF2B, METAP2, PRKAG1, MIR5188, UBC, BRI3BP, INO80C, PPP1CB, FHOD3, ASH1L-AS1, TSLIG3A, CSRP2, ZDHHC17, LINC02089, MRPS23, ZBTB7C, ASXL3, LOC100129520, FKBP11

Set: NCIH1385
disease: squamous cell neuro- endocrine carcinoma (lung primary) (Cell Line Ontology, CLO_0007991)
